microRNA set: negative regulation of Schwann cell proliferation involved in axon regeneration (GO:1905045)
Species: Mus musculus
Database: miEAA, GO Annotations indirect mature

microRNAs (1):
- mmu-miR-124-3p
